# mmu-miR-7060-5p

Organism: Mus musculus
Source: DIANA-TarBase v9

Targets supported by HITS-CLIP (2):
Aff4, Tbl1xr1
